# Aceruloplasminemia

Organism: Homo sapiens
Source: Harmonizome dataset DISEASES Text-mining Gene-Disease Association Evidence Scores 2025
Set type: disease
Association: gene-disease associations from automated text-mining of biomedical literature
Measurement: association by text-mining

An iron metabolism disease that has_material_basis_in a mutation in the ceruloplasmin gene characterized by progressive neurodegeneration of the retina and basal ganglia and diabetes mellitus. (Human Disease Ontology, DOID_0050711)

Genes (129):
CP PANK2 TFR2 HFE HAMP HJV FTL SLC40A1 SLC11A2 COASY ATP7B C19orf12 PLA2G6 FA2H DCAF17 CYBRD1 WDR45 TFRC ATP13A2 IREB2 FXN PANK1 ACO1 ATOX1 SLC39A14
STEAP3 FTH1 ATP7A BMP6 TMPRSS6 SLC33A1 STEAP1 SNCA GTPBP2 REPS1 VPS13A COX17 HEPH CCS SLC25A37 SLC46A1 STEAP2 FTMT APP HPX SLC39A8 LIX1 MT1E DNAH8 COMMD1
PCBP1 VMA22 CPOX SLC25A28 PANK3 ACO2 PAM ALAS2 FBXL5 ABCB7 RPE65 HMOX1 FLVCR1 A2M ABCB6 SLC31A1 NCOA4 SCARA5 MB FECH AP4M1 AP1S1 DIPK1A HP LYRM4
LTF ALB GPX4 SOD1 ISCU GPX6 PRDX3 JPH3 ERFE CGNL1 TH PNKD RGMB COX11 SLC31A2 GPX5 VMA12 TIMM8A TYR GPX8 GPX3 GPX7 PARK7 PANK4 GPX2
NPC1 SCO1 EPO ALG6 EPAS1 PRKRA DBH ABCB8 SLC6A3 HTT GLRX5 AAMP INSL4 NPC2 FRRS1L IL6 PRNP DPYSL5 PPP2R2B PINK1 LOX APOE FDX2 CRAT SFXN1
NAGA ATN1 PCBP2 KCP
